Organism: Homo sapiens
Source: Enrichr library Azimuth 2023
Set type: marker genes of a cell type
Resource: https://azimuth.hubmapconsortium.org/

Genes (9):
AFF3, CD1C, CLEC10A, ENHO, GSN, HLA-DQA1, NDRG2, PLD4, SLC38A1

Gene list: PBMC-L2-Conventional Dendritic Cell 2
